Gene set: GOBP_POSITIVE_REGULATION_OF_VESICLE_FUSION
Species: Homo sapiens
Database: MSigDB 2026.2.Hs, GO biological process
Description: positive regulation of vesicle fusion
Exact source: GO:0031340

Members (25):
ABCA3, ANXA1, ANXA2, ANXA2P2, C2CD5, DOC2A, DOC2B, PRRT2, RIMBP2, RPH3A, RPH3AL, SNCA, STXBP1, SYT1, SYT11, SYT13, SYT2, SYT3, SYT4, SYT5, SYT7, SYT8, SYT9, ZNRF1, ZNRF2
